Organism: Homo sapiens
Source: TFLink, small- and large-scale evidence (part 4 of 5)

Targets, continued:
PHRF1, PHTF1, PHTF2, PHYH, PHYHD1, PHYHIP, PHYHIPL, PHYKPL, PI16, PI3, PI4K2A, PI4K2B, PI4KA, PI4KB, PIANP, PIAS1, PIAS2, PIAS3, PIAS4, PIBF1, PICALM, PICK1, PID1, PIDD1, PIERCE1,
PIERCE2, PIEZO1, PIEZO2, PIF1, PIGA, PIGB, PIGBOS1, PIGC, PIGF, PIGG, PIGH, PIGK, PIGL, PIGM, PIGN, PIGO, PIGP, PIGQ, PIGS, PIGT, PIGU, PIGV, PIGX, PIGY, PIGZ,
PIH1D1, PIH1D2, PIK3AP1, PIK3C2A, PIK3C2B, PIK3C3, PIK3CA, PIK3CB, PIK3CD, PIK3IP1, PIK3R1, PIK3R2, PIK3R3, PIK3R4, PIK3R5, PIKFYVE, PILRA, PILRB, PIM1, PIM2, PIM3, PIMREG, PIN1, PIN4, PINK1,
PINLYP, PINX1, PIP, PIP4K2A, PIP4K2B, PIP4K2C, PIP4P1, PIP4P2, PIP5K1B, PIP5K1C, PIP5KL1, PIPOX, PIR, PISD, PITHD1, PITPNA, PITPNB, PITPNC1, PITPNM1, PITPNM2, PITPNM3, PITRM1, PITX1, PITX2, PITX3,
PIWIL1, PIWIL2, PIWIL4, PJA2, PJVK, PKD1, PKD1L1, PKD2, PKD2L1, PKD2L2, PKDCC, PKDREJ, PKHD1L1, PKIB, PKIG, PKM, PKMYT1, PKN1, PKN2, PKN3, PKNOX1, PKNOX2, PKP1, PKP2, PKP3,
PKP4, PLA1A, PLA2G12A, PLA2G15, PLA2G2D, PLA2G2E, PLA2G2F, PLA2G3, PLA2G4A, PLA2G4B, PLA2G4C, PLA2G4D, PLA2G4E, PLA2G4F, PLA2G5, PLA2G6, PLA2R1, PLAA, PLAAT1, PLAAT5, PLAC8, PLAG1, PLAGL1, PLAGL2, PLAT,
PLAU, PLAUR, PLB1, PLBD1, PLBD2, PLCB2, PLCB3, PLCB4, PLCD1, PLCD3, PLCD4, PLCG1, PLCG2, PLCH1, PLCH2, PLCL1, PLCXD2, PLCXD3, PLCZ1, PLD1, PLD2, PLD3, PLD4, PLD5, PLD6,
PLEC, PLEK2, PLEKHA1, PLEKHA2, PLEKHA3, PLEKHA4, PLEKHA5, PLEKHA6, PLEKHA8, PLEKHB1, PLEKHB2, PLEKHD1, PLEKHF1, PLEKHF2, PLEKHG1, PLEKHG2, PLEKHG3, PLEKHG4, PLEKHG4B, PLEKHG5, PLEKHG6, PLEKHH1, PLEKHH2, PLEKHH3, PLEKHJ1,
PLEKHM2, PLEKHM3, PLEKHN1, PLEKHO2, PLGRKT, PLIN1, PLIN2, PLIN3, PLIN4, PLIN5, PLK2, PLK3, PLK4, PLK5, PLLP, PLOD1, PLOD2, PLOD3, PLP2, PLPBP, PLPP1, PLPP2, PLPP3, PLPP4, PLPP5,
PLPP6, PLPP7, PLPPR2, PLPPR5, PLRG1, PLS1, PLS3, PLSCR1, PLSCR3, PLSCR4, PLTP, PLVAP, PLXDC1, PLXDC2, PLXNA1, PLXNA2, PLXNA3, PLXNA4, PLXNB1, PLXNB2, PLXNB3, PLXNC1, PLXND1, PM20D2, PMAIP1,
PMEL, PMEPA1, PMF1, PMIS2, PML, PMM1, PMM2, PMPCA, PMPCB, PMS1, PMS2, PMVK, PNCK, PNISR, PNKD, PNKP, PNLDC1, PNLIPRP2, PNMA1, PNMA2, PNMA3, PNMA5, PNMA8A, PNMA8C, PNMT,
PNN, PNO1, PNP, PNPLA2, PNPLA3, PNPLA5, PNPLA6, PNPLA7, PNPLA8, PNPO, PNPT1, PNRC1, PNRC2, POC1A, POC1B, POC1B-GALNT4, POC5, PODN, PODNL1, PODXL, PODXL2, POFUT1, POFUT2, POFUT3, POFUT4,
POGK, POGLUT1, POGLUT2, POGLUT3, POGZ, POLA1, POLA2, POLB, POLD1, POLD3, POLD4, POLDIP2, POLDIP3, POLE, POLE2, POLE3, POLE4, POLG, POLG2, POLH, POLI, POLK, POLL, POLM, POLN,
POLR1A, POLR1B, POLR1C, POLR1D, POLR1E, POLR1F, POLR1G, POLR1H, POLR2A, POLR2B, POLR2C, POLR2D, POLR2E, POLR2F, POLR2G, POLR2H, POLR2I, POLR2J, POLR2J3, POLR2K, POLR2L, POLR2M, POLR3A, POLR3B, POLR3C,
POLR3D, POLR3E, POLR3F, POLR3G, POLR3GL, POLR3H, POLR3K, POLRMT, POM121, POM121C, POM121L12, POM121L2, POMC, POMGNT2, POMK, POMP, POMT1, POMT2, POMZP3, PON1, PON2, PON3, POP1, POP4, POP5,
POP7, POPDC1, POR, PORCN, POT1, POU2AF1, POU2F1, POU2F2, POU2F3, POU3F1, POU3F2, POU3F3, POU4F1, POU4F2, POU4F3, POU5F2, POU6F1, POU6F2, PPA2, PPAN, PPARA, PPARD, PPARGC1A, PPARGC1B, PPAT,
PPCDC, PPCS, PPDPF, PPEF1, PPFIA1, PPFIA2, PPFIA3, PPFIA4, PPFIBP1, PPFIBP2, PPHLN1, PPIA, PPIB, PPIC, PPID, PPIE, PPIF, PPIG, PPIH, PPIL1, PPIL2, PPIL3, PPIL4, PPIL6, PPIP5K2,
PPM1A, PPM1B, PPM1D, PPM1E, PPM1F, PPM1G, PPM1H, PPM1J, PPM1K, PPM1L, PPM1M, PPM1N, PPME1, PPOX, PPP1CA, PPP1CB, PPP1CC, PPP1R10, PPP1R11, PPP1R12A, PPP1R12B, PPP1R12C, PPP1R13B, PPP1R13L, PPP1R14A,
PPP1R14B, PPP1R14C, PPP1R15A, PPP1R15B, PPP1R16A, PPP1R16B, PPP1R18, PPP1R1B, PPP1R1C, PPP1R2, PPP1R21, PPP1R26, PPP1R27, PPP1R2B, PPP1R2C, PPP1R35, PPP1R36, PPP1R37, PPP1R3B, PPP1R3C, PPP1R3D, PPP1R3E, PPP1R3F, PPP1R3G, PPP1R42,
PPP1R7, PPP1R8, PPP1R9A, PPP1R9B, PPP2CA, PPP2CB, PPP2R1A, PPP2R1B, PPP2R2A, PPP2R2C, PPP2R2D, PPP2R3A, PPP2R3B, PPP2R3C, PPP2R5A, PPP2R5B, PPP2R5C, PPP2R5D, PPP2R5E, PPP3CA, PPP3CB, PPP3CC, PPP3R1, PPP3R2, PPP4C,
PPP4R1, PPP4R2, PPP4R3A, PPP4R3B, PPP5C, PPP5D1P, PPP6C, PPP6R1, PPP6R2, PPP6R3, PPRC1, PPT1, PPTC7, PPWD1, PPY, PQBP1, PRAC1, PRAC2, PRADC1, PRAF2, PRAG1, PRAM1, PRAME, PRAP1, PRB2,
PRCC, PRCD, PRCP, PRDM1, PRDM10, PRDM11, PRDM12, PRDM13, PRDM14, PRDM15, PRDM16, PRDM2, PRDM4, PRDM5, PRDM6, PRDM8, PRDX1, PRDX2, PRDX3, PRDX5, PRDX6, PREB, PRELID1, PRELID2, PRELID3A,
PRELID3B, PREP, PREPL, PREX1, PREX2, PRF1, PRH1, PRICKLE1, PRICKLE2, PRICKLE3, PRICKLE4, PRIM1, PRIM2, PRIMPOL, PRKAA1, PRKAA2, PRKAB1, PRKAB2, PRKACA, PRKACB, PRKAG1, PRKAG2, PRKAR1A, PRKAR1B, PRKAR2A,
PRKAR2B, PRKCA, PRKCB, PRKCD, PRKCE, PRKCH, PRKCI, PRKCQ, PRKCSH, PRKCZ, PRKD1, PRKD2, PRKD3, PRKDC, PRKG1, PRKG2, PRKN, PRKRA, PRKRIP1, PRKX, PRLH, PRLHR, PRLR, PRM3, PRMT1,
PRMT2, PRMT2IP, PRMT3, PRMT5, PRMT6, PRMT7, PRMT9, PRND, PRNP, PROB1, PROC, PROCA1, PROCR, PROK2, PROKR1, PROKR2, PROM1, PROM2, PROP1, PRORP, PROS1, PROSER1, PROSER2, PROSER3, PROX1,
PROX2, PROZ, PRP4K, PRPF18, PRPF19, PRPF3, PRPF31, PRPF38A, PRPF38B, PRPF39, PRPF4, PRPF40A, PRPF40B, PRPF6, PRPF8, PRPH, PRPS1L1, PRPS2, PRPSAP1, PRR11, PRR12, PRR13, PRR14, PRR14L, PRR15,
PRR16, PRR18, PRR19, PRR22, PRR23A, PRR23B, PRR23C, PRR23E, PRR25, PRR29, PRR3, PRR33, PRR34, PRR35, PRR36, PRR4, PRR5, PRR5-ARHGAP8, PRR7, PRRC1, PRRC2A, PRRC2B, PRRC2C, PRRG1, PRRG2,
PRRG3, PRRG4, PRRT1, PRRT1B, PRRT2, PRRT3, PRRT4, PRRX1, PRRX2, PRSS12, PRSS16, PRSS21, PRSS22, PRSS27, PRSS33, PRSS35, PRSS38, PRSS42P, PRSS46P, PRSS50, PRSS51, PRSS54, PRSS55, PRSS56, PRSS57,
PRSS8, PRTFDC1, PRTG, PRUNE1, PRUNE2, PRX, PRXL2B, PRXL2C, PSAP, PSAT1, PSCA, PSD, PSD2, PSD3, PSEN1, PSEN2, PSENEN, PSG11, PSG6, PSIP1, PSKH1, PSKH2, PSMA1, PSMA2, PSMA3,
PSMA4, PSMA5, PSMA6, PSMA7, PSMA8, PSMB1, PSMB11, PSMB2, PSMB3, PSMB4, PSMB5, PSMB6, PSMB7, PSMB9, PSMC1, PSMC2, PSMC3, PSMC3IP, PSMC4, PSMC5, PSMC6, PSMD1, PSMD10, PSMD11, PSMD12,
PSMD13, PSMD14, PSMD3, PSMD4, PSMD5, PSMD6, PSMD7, PSMD8, PSMD9, PSME1, PSME2, PSME3, PSME3IP1, PSME4, PSMF1, PSMG1, PSMG2, PSMG3, PSMG4, PSPC1, PSPH, PSPN, PSRC1, PSTK, PSTPIP1,
PSTPIP2, PTAFR, PTAR1, PTBP1, PTBP2, PTBP3, PTCD1, PTCD2, PTCD3, PTCH1, PTCH2, PTCHD1, PTCHD4, PTDSS1, PTDSS2, PTEN, PTER, PTF1A, PTGDR, PTGDS, PTGER1, PTGER2, PTGER3, PTGER4, PTGES,
PTGES2, PTGES3, PTGES3L, PTGFR, PTGFRN, PTGIR, PTGIS, PTGR1, PTGR2, PTGR3, PTGS1, PTGS2, PTH1R, PTH2, PTH2R, PTHLH, PTK2, PTK2B, PTK6, PTK7, PTMA, PTMS, PTOV1, PTP4A2, PTP4A3,
PTPA, PTPDC1, PTPMT1, PTPN1, PTPN11, PTPN12, PTPN13, PTPN18, PTPN2, PTPN21, PTPN22, PTPN23, PTPN3, PTPN4, PTPN5, PTPN6, PTPN7, PTPN9, PTPRA, PTPRCAP, PTPRD, PTPRE, PTPRF, PTPRG, PTPRH,
PTPRJ, PTPRK, PTPRM, PTPRN, PTPRN2, PTPRO, PTPRQ, PTPRS, PTPRT, PTPRU, PTPRZ1, PTRH1, PTRH2, PTRHD1, PTS, PTTG1, PTTG1IP, PTX3, PUDP, PUF60, PUM1, PUM2, PUM3, PURA, PURB,
PURG, PUS1, PUS10, PUS3, PUS7, PUS7L, PUSL1, PVALEF, PVR, PWP1, PWWP2A, PWWP2B, PWWP3A, PWWP3B, PXDC1, PXDN, PXDNL, PXK, PXMP2, PXMP4, PXN, PXT1, PYCR1, PYCR2, PYCR3,
PYDC1, PYGB, PYGL, PYGO1, PYGO2, PYM1, PYROXD1, PYROXD2, PYURF, PYY, QARS1, QDPR, QKI, QNG1, QPCT, QPCTL, QPRT, QRFP, QRFPR, QRICH1, QRICH2, QRSL1, QSER1, QSOX1, QSOX2,
QTGAL, QTMAN, QTRT1, QTRT2, R3HCC1, R3HCC1L, R3HDM1, R3HDM2, R3HDM4, R3HDML, RAB10, RAB11A, RAB11B, RAB11FIP1, RAB11FIP2, RAB11FIP3, RAB11FIP4, RAB11FIP5, RAB12, RAB13, RAB14, RAB17, RAB18, RAB19, RAB1A,
RAB1B, RAB20, RAB21, RAB22A, RAB23, RAB24, RAB25, RAB26, RAB27A, RAB28, RAB29, RAB2A, RAB2B, RAB30, RAB31, RAB32, RAB33A, RAB34, RAB35, RAB36, RAB39A, RAB39B, RAB3A, RAB3B, RAB3C,
RAB3D, RAB3GAP1, RAB3GAP2, RAB3IP, RAB40AL, RAB40B, RAB40C, RAB41, RAB42, RAB43, RAB4A, RAB4B, RAB5A, RAB5B, RAB5C, RAB5IF, RAB6A, RAB6B, RAB6D, RAB7A, RAB7B, RAB8A, RAB8B, RAB9A, RAB9B,
RABAC1, RABEP1, RABEP2, RABEPK, RABGAP1, RABGAP1L, RABGEF1, RABGGTA, RABGGTB, RABIF, RABL2B, RABL3, RABL6, RAC1, RAC2, RAC3, RACGAP1, RAD1, RAD17, RAD18, RAD21, RAD21L1, RAD23A, RAD23B, RAD50,
RAD51, RAD51AP1, RAD51B, RAD51C, RAD52, RAD54B, RAD54L, RAD54L2, RAD9A, RAD9B, RADIL, RADX, RAE1, RAET1G, RAF1, RAG1, RAI1, RAI14, RALA, RALB, RALBP1, RALGAPA1, RALGAPA2, RALGAPB, RALGDS,
RALGPS1, RALGPS2, RALY, RALYL, RAMAC, RAMP1, RAMP3, RAN, RANBP1, RANBP10, RANBP2, RANBP3, RANBP3L, RANBP6, RANBP9, RANGAP1, RANGRF, RAP1A, RAP1B, RAP1GAP, RAP1GDS1, RAP2A, RAP2B, RAPGEF1, RAPGEF2,
RAPGEF3, RAPGEF6, RAPGEFL1, RAPH1, RAPSN, RARA, RARB, RARG, RARRES1, RARRES2, RARS1, RARS2, RASA1, RASA2, RASA3, RASAL1, RASAL2, RASAL3, RASD1, RASD2, RASEF, RASGEF1B, RASGEF1C, RASGRF1, RASGRF2,
RASGRP2, RASGRP3, RASGRP4, RASIP1, RASL10A, RASL10B, RASL11B, RASL12, RASSF1, RASSF10, RASSF2, RASSF3, RASSF4, RASSF5, RASSF8, RAVER1, RAVER2, RAX, RAX2, RB1, RBAK, RBAK-RBAKDN, RBBP4, RBBP5, RBBP7,
RBBP8, RBBP8NL, RBBP9, RBCK1, RBFA, RBFOX2, RBFOX3, RBIS, RBKS, RBL1, RBL2, RBM10, RBM11, RBM12, RBM12B, RBM14, RBM15, RBM15B, RBM17, RBM18, RBM19, RBM20, RBM22, RBM23, RBM24,
RBM25, RBM26, RBM27, RBM28, RBM3, RBM33, RBM34, RBM38, RBM39, RBM4, RBM41, RBM42, RBM43, RBM44, RBM45, RBM46, RBM47, RBM48, RBM4B, RBM5, RBM6, RBM7, RBM8A, RBMS1, RBMS2,
RBMS3, RBMX, RBMX2, RBMXL1, RBMXL2, RBP1, RBP3, RBP4, RBP5, RBPJL, RBPMS, RBPMS2, RBSN, RBX1, RC3H1, RC3H2, RCAN1, RCAN2, RCAN3, RCBTB1, RCBTB2, RCC1, RCC1L, RCC2, RCCD1,
RCE1, RCHY1, RCL1, RCN1, RCN2, RCN3, RCOR1, RCOR2, RCSD1, RCVRN, RDH10, RDH11, RDH13, RDH14, RDH5, RDH8, RDM1, RDX, REC8, RECQL, RECQL4, RECQL5, REDIC1, REEP2, REEP3,
REEP4, REEP5, REEP6, REL, RELA, RELB, RELCH, RELL1, RELL2, RELN, RELT, REM1, REN, RENBP, REPIN1, REPS1, REPS2, RER1, RERE, RERG, RESF1, RESP18, REST, RET, RETREG1,
RETREG2, RETREG3, RETSAT, REV1, REV3L, REX1BD, REXO1, REXO2, REXO4, REXO5, RFC1, RFC2, RFC3, RFC4, RFC5, RFESD, RFFL, RFK, RFLNA, RFLNB, RFNG, RFPL2, RFPL3, RFT1, RFTN1,
RFTN2, RFWD3, RFX1, RFX2, RFX3, RFX4, RFX5, RFX7, RFX8, RFXANK, RFXAP, RGCC, RGL1, RGL2, RGL3, RGMA, RGN, RGP1, RGR, RGS1, RGS10, RGS11, RGS12, RGS14, RGS16,
RGS17, RGS19, RGS2, RGS20, RGS22, RGS3, RGS5, RGS6, RGS7BP, RGS8, RGS9, RGS9BP, RHBDD1, RHBDD2, RHBDD3, RHBDF1, RHBDF2, RHBDL1, RHBDL2, RHBDL3, RHBG, RHCE, RHCG, RHEB, RHEBL1,
RHNO1, RHO, RHOB, RHOBTB1, RHOBTB3, RHOC, RHOD, RHOF, RHOG, RHOJ, RHOQ, RHOT1, RHOT2, RHOU, RHOV, RHPN1, RHPN2, RIBC1, RIBC2, RIC1, RIC3, RIC8A, RIC8B, RICTOR, RIDA,
RIF1, RIGI, RIIAD1, RILP, RILPL1, RILPL2, RIMBP2, RIMKLA, RIMOC1, RIMS2, RIMS3, RIMS4, RIN1, RIN2, RIN3, RINL, RINT1, RIOK1, RIOK2, RIOX1, RIOX2, RIPK1, RIPK2, RIPK4, RIPOR2,
RIPOR3, RIPPLY2, RIPPLY3, RIT1, RITA1, RLBP1, RLF, RLIG1, RLIM, RMC1, RMDN1, RMDN2, RMDN3, RMI1, RMI2, RMND1, RMND5A, RMND5B, RMP64, RNASE11, RNASE4, RNASEH1, RNASEH2A, RNASEH2B, RNASEH2C,
RNASEK, RNASEK-C17orf49, RNASEL, RNASET2, RND1, RND2, RND3, RNF103, RNF11, RNF111, RNF112, RNF113A, RNF114, RNF115, RNF121, RNF122, RNF123, RNF125, RNF126, RNF13, RNF130, RNF138, RNF139, RNF14, RNF141,
RNF144A, RNF144B, RNF146, RNF149, RNF150, RNF151, RNF152, RNF157, RNF166, RNF167, RNF168, RNF169, RNF17, RNF170, RNF175, RNF180, RNF181, RNF182, RNF185, RNF187, RNF19A, RNF19B, RNF2, RNF20, RNF207,
RNF208, RNF212, RNF213, RNF214, RNF215, RNF216, RNF217, RNF220, RNF222, RNF223, RNF224, RNF225, RNF227, RNF24, RNF25, RNF26, RNF31, RNF32, RNF34, RNF38, RNF4, RNF40, RNF41, RNF43, RNF44,
RNF6, RNF7, RNF8, RNFT1, RNFT2, RNGTT, RNH1, RNLS, RNMT, RNPEP, RNPEPL1, RNPS1, RO60, ROBO1, ROBO2, ROBO3, ROCK1, ROGDI, ROM1, ROMO1, ROPN1L, ROR1, ROR2, RORA, RORB,
RORC, RP2, RP9, RPA1, RPA2, RPA3, RPAIN, RPAP1, RPAP2, RPAP3, RPE, RPEL1, RPF1, RPF2, RPGR, RPGRIP1L, RPH3A, RPIA, RPL10A, RPL10L, RPL11, RPL12, RPL13, RPL13A, RPL14,
RPL15, RPL17, RPL17-C18orf32, RPL18, RPL18A, RPL19, RPL21, RPL22, RPL22L1, RPL23, RPL23A, RPL24, RPL26, RPL26L1, RPL27, RPL27A, RPL28, RPL29, RPL3, RPL30, RPL31, RPL32, RPL34, RPL35, RPL35A,
RPL36, RPL36A, RPL36A-HNRNPH2, RPL36AL, RPL37, RPL37A, RPL38, RPL39, RPL39L, RPL3L, RPL4, RPL41, RPL5, RPL6, RPL7, RPL7A, RPL7L1, RPL8, RPL9, RPLP0, RPLP1, RPLP2, RPN1, RPN2, RPP14,
RPP21, RPP25, RPP25L, RPP30, RPP38, RPP40, RPRD1A, RPRD1B, RPRD2, RPRM, RPRML, RPS10, RPS10-NUDT3, RPS11, RPS12, RPS13, RPS14, RPS15, RPS15A, RPS16, RPS17, RPS18, RPS19, RPS19BP1, RPS2,
RPS20, RPS21, RPS23, RPS24, RPS25, RPS26, RPS27, RPS27A, RPS27L, RPS28, RPS29, RPS3, RPS3A, RPS4X, RPS5, RPS6, RPS6KA1, RPS6KA2, RPS6KA3, RPS6KA4, RPS6KA5, RPS6KB1, RPS6KB2, RPS6KC1, RPS6KL1,
RPS7, RPS8, RPS9, RPSA, RPTOR, RPUSD1, RPUSD2, RPUSD4, RRAD, RRAGA, RRAGB, RRAGC, RRAGD, RRAS, RRBP1, RREB1, RRM1, RRM2, RRM2B, RRP1, RRP12, RRP15, RRP1B, RRP36, RRP7A,
RRP8, RRP9, RRS1, RSAD1, RSAD2, RSBN1, RSBN1L, RSF1, RSL1D1, RSL24D1, RSPH1, RSPH14, RSPH3, RSPH4A, RSPH6A, RSPH9, RSPO1, RSPO2, RSPO3, RSPO4, RSPRY1, RSRC1, RSRC2, RSRP1, RSU1,
RTBDN, RTCA, RTCB, RTEL1, RTEL1-TNFRSF6B, RTF1, RTF2, RTKN, RTKN2, RTL10, RTL5, RTL6, RTL8A, RTL8B, RTL8C, RTN1, RTN2, RTN3, RTN4, RTN4IP1, RTN4R, RTN4RL1, RTN4RL2, RTP3, RTP4,
RTRAF, RTTN, RUBCN, RUBCNL, RUFY1, RUFY2, RUFY3, RUFY4, RUNDC1, RUNDC3A, RUNDC3B, RUNX1, RUNX1T1, RUNX2, RUNX3, RUSC1, RUSC2, RUVBL1, RUVBL2, RWDD1, RWDD2A, RWDD2B, RWDD3, RWDD4, RXFP1,
RXFP4, RXRA, RXRB, RXRG, RXYLT1, RYBP, RYK, RYR1, RYR3, S100A1, S100A10, S100A11, S100A12, S100A13, S100A14, S100A16, S100A2, S100A3, S100A5, S100A6, S100A8, S100B, S100PBP, S100Z, S1PR1,
S1PR2, S1PR3, S1PR4, S1PR5, SAA1, SAAL1, SAC3D1, SACK1A, SACK1B, SACK1C, SACK1D, SACK1E, SACK1F, SACK1G, SACK1H, SACM1L, SACS, SAE1, SAFB, SAFB2, SAG, SALL1, SALL2, SALL4, SAMD10,
SAMD11, SAMD12, SAMD13, SAMD14, SAMD15, SAMD3, SAMD4A, SAMD4B, SAMD5, SAMD8, SAMD9, SAMHD1, SAMM50, SAMTOR, SANBR, SAP130, SAP18, SAP25, SAP30, SAP30BP, SAP30L, SAPCD2, SAR1A, SAR1B, SARAF,
SARM1, SARNP, SARS1, SARS2, SART1, SART3, SASH3, SASS6, SAT1, SAT2, SATB1, SATB2, SATL1, SAV1, SAXO1, SAXO2, SAXO4, SAXO6, SAYSD1, SBDS, SBF1, SBF2, SBK1, SBK2, SBK3,
SBNO1, SBNO2, SBSN, SC5D, SCAF1, SCAF11, SCAF4, SCAF8, SCAI, SCAMP1, SCAMP2, SCAMP4, SCAMP5, SCAND1, SCAND3, SCAP, SCAPER, SCARA5, SCARB1, SCARF2, SCCPDH, SCD, SCD5, SCFD1, SCFD2,
SCG2, SCG3, SCG5, SCGB2B2, SCGB3A1, SCGN, SCHIP1, SCIMP, SCIN, SCLT1, SCLY, SCMH1, SCML1, SCML2, SCML4, SCN1B, SCN3A, SCN4A, SCN4B, SCN5A, SCN7A, SCN8A, SCN9A, SCNM1, SCNN1A,
SCNN1D, SCNN1G, SCO1, SCO2, SCP2, SCPEP1, SCRIB, SCRN2, SCRN3, SCRT1, SCRT2, SCUBE1, SCUBE2, SCUBE3, SCX, SCYGR1, SCYGR10, SCYL1, SCYL2, SCYL3, SDAD1, SDC1, SDC3, SDC4, SDCBP,
SDCBP2, SDCCAG8, SDE2, SDF2, SDF2L1, SDF4, SDHA, SDHAF1, SDHAF2, SDHAF3, SDHAF4, SDHB, SDHC, SDHD, SDK1, SDK2, SDR39U1, SDR42E1, SDS, SDSL, SEC11A, SEC11C, SEC13, SEC14L1, SEC14L2,
SEC14L3, SEC14L4, SEC14L5, SEC14L6, SEC16A, SEC16B, SEC22A, SEC22B, SEC22C, SEC23A, SEC23B, SEC23IP, SEC24A, SEC24B, SEC24C, SEC31A, SEC31B, SEC61A1, SEC61A2, SEC61B, SEC61G, SEC62, SEC63, SECISBP2, SECISBP2L,
SECTM1, SEH1L, SEL1L, SEL1L2, SEL1L3, SELENBP1, SELENOF, SELENOH, SELENOK, SELENON, SELENOO, SELENOP, SELENOS, SELENOV, SELENOW, SELL, SELPLG, SEM1, SEMA3A, SEMA3B, SEMA3C, SEMA3D, SEMA3E, SEMA3F, SEMA3G,
SEMA4A, SEMA4B, SEMA4C, SEMA4D, SEMA4F, SEMA4G, SEMA5A, SEMA5B, SEMA6A, SEMA6B, SEMA6C, SEMA6D, SEMA7A, SENP1, SENP3, SENP3-EIF4A1, SENP5, SENP7, SEPHS1, SEPSECS, SEPTIN1, SEPTIN10, SEPTIN11, SEPTIN12, SEPTIN2,
SEPTIN3, SEPTIN4, SEPTIN5, SEPTIN6, SEPTIN7, SEPTIN8, SEPTIN9, SERAC1, SERBP1, SERF2, SERGEF, SERHL2, SERINC1, SERINC3, SERINC4, SERINC5, SERP1, SERP2, SERPINA10, SERPINA3, SERPINB1, SERPINB9, SERPINE1, SERPINE2, SERPINH1,
SERPINI1, SERTAD1, SERTAD2, SERTAD3, SERTAD4, SERTM1, SESN1, SESN2, SESN3, SESTD1, SET, SETBP1, SETD1A, SETD1B, SETD2, SETD3, SETD5, SETD6, SETD9, SETDB1, SETDB2, SETMAR, SETX, SEZ6, SEZ6L,
SEZ6L2, SF1, SF3A1, SF3A2, SF3A3, SF3B1, SF3B2, SF3B3, SF3B4, SF3B5, SF3B6, SFI1, SFMBT1, SFMBT2, SFN, SFPQ, SFR1, SFRP1, SFRP2, SFRP5, SFSWAP, SFT2D1, SFT2D2, SFT2D3, SFTA2,
SFTA3, SFTPA1, SFTPC, SFTPD, SFXN2, SFXN3, SFXN4, SFXN5, SGCB, SGCE, SGF29, SGIP1, SGK1, SGK2, SGK3, SGMS1, SGMS2, SGO1, SGO2, SGPL1, SGPP1, SGPP2, SGSH, SGSM1, SGSM2,
SGSM3, SGTA, SGTB, SH2B1, SH2B2, SH2B3, SH2D2A, SH2D3A, SH2D3C, SH2D4A, SH2D4B, SH2D5, SH2D6, SH2D7, SH3BGR, SH3BGRL, SH3BGRL2, SH3BP1, SH3BP2, SH3BP4, SH3BP5L, SH3D19, SH3GL1, SH3GL2, SH3GL3,
SH3GLB1, SH3GLB2, SH3KBP1, SH3PXD2B, SH3RF1, SH3RF2, SH3RF3, SH3TC2, SH3YL1, SHANK1, SHANK2, SHANK3, SHARPIN, SHB, SHBG, SHC1, SHC2, SHC3, SHC4, SHCBP1, SHCBP1L, SHD, SHE, SHF, SHFL,
SHH, SHISA2, SHISA3, SHISA4, SHISA5, SHISA6, SHISA7, SHISA8, SHISA9, SHISAL1, SHISAL2A, SHISAL2B, SHKBP1, SHLD1, SHLD2, SHLD3, SHMT1, SHMT2, SHOC1, SHOC2, SHOX2, SHPK, SHPRH, SHQ1, SHROOM1,
SHROOM2, SHROOM3, SHROOM4, SIAH1, SIAH2, SIDT1, SIDT2, SIGIRR, SIGLEC1, SIGLEC10, SIGLEC12, SIGLEC14, SIGLEC5, SIGLEC6, SIGLEC9, SIGLECL1, SIGMAR1, SIK2, SIK3, SIKE1, SIL1, SIM1, SIM2, SIMC1, SIN3A,
SIN3B, SINHCAF, SIPA1, SIPA1L1, SIPA1L3, SIRAL1, SIRAL2, SIRPA, SIRPB1, SIRPB2, SIRT1, SIRT2, SIRT3, SIRT4, SIRT5, SIRT6, SIRT7, SIT1, SIVA1, SIX1, SIX2, SIX3, SIX4, SIX5, SIX6,
SKA1, SKA2, SKA3, SKAP2, SKI, SKIC2, SKIC3, SKIC8, SKIDA1, SKIL, SKOR2, SKP1, SKP2, SLA, SLA2, SLAIN1, SLAIN2, SLAMF8, SLBP, SLC10A2, SLC10A3, SLC10A6, SLC10A7, SLC11A1, SLC11A2,
SLC12A1, SLC12A2, SLC12A3, SLC12A4, SLC12A5, SLC12A6, SLC12A7, SLC12A8, SLC12A9, SLC13A3, SLC13A4, SLC13A5, SLC15A1, SLC15A4, SLC16A1, SLC16A10, SLC16A11, SLC16A13, SLC16A2, SLC16A3, SLC16A4, SLC16A5, SLC16A6, SLC16A7, SLC16A8,
SLC17A1, SLC17A3, SLC17A5, SLC17A7, SLC17A8, SLC17A9, SLC18A1, SLC18A2, SLC18A3, SLC18B1, SLC19A1, SLC19A2, SLC19A3, SLC19A4P, SLC1A1, SLC1A2, SLC1A3, SLC1A4, SLC1A5, SLC1A6, SLC1A7, SLC20A1, SLC20A2, SLC22A11, SLC22A12,
SLC22A14, SLC22A15, SLC22A16, SLC22A17, SLC22A2, SLC22A23, SLC22A3, SLC22A4, SLC22A5, SLC23A1, SLC23A2, SLC23A3, SLC24A1, SLC24A2, SLC24A3, SLC24A4, SLC24A5, SLC25A1, SLC25A10, SLC25A11, SLC25A12, SLC25A13, SLC25A14, SLC25A15, SLC25A16,
SLC25A17, SLC25A19, SLC25A2, SLC25A20, SLC25A21, SLC25A22, SLC25A23, SLC25A24, SLC25A25, SLC25A26, SLC25A27, SLC25A28, SLC25A29, SLC25A3, SLC25A30, SLC25A31, SLC25A32, SLC25A33, SLC25A34, SLC25A35, SLC25A36, SLC25A37, SLC25A38, SLC25A39, SLC25A4,
SLC25A40, SLC25A42, SLC25A43, SLC25A44, SLC25A45, SLC25A46, SLC25A47, SLC25A48, SLC25A5, SLC25A51, SLC25A52, SLC25A53, SLC26A1, SLC26A11, SLC26A2, SLC26A4, SLC26A5, SLC26A6, SLC26A8, SLC27A1, SLC27A2, SLC27A4, SLC27A5, SLC27A6, SLC28A1,
SLC28A2, SLC29A1, SLC29A2, SLC29A3, SLC29A4, SLC2A1, SLC2A10, SLC2A12, SLC2A13, SLC2A14, SLC2A2, SLC2A3, SLC2A4, SLC2A4RG, SLC2A5, SLC2A6, SLC2A8, SLC2A9, SLC30A1, SLC30A2, SLC30A3, SLC30A4, SLC30A5, SLC30A6, SLC30A7,
SLC30A9, SLC31A1, SLC31A2, SLC32A1, SLC33A1, SLC33A2, SLC34A3, SLC35A2, SLC35A3, SLC35A4, SLC35A5, SLC35B1, SLC35B2, SLC35B3, SLC35B4, SLC35C1, SLC35D1, SLC35D2, SLC35D3, SLC35D4, SLC35E1, SLC35E2A, SLC35E2B, SLC35E3, SLC35E4,
SLC35F1, SLC35F2, SLC35F3, SLC35F5, SLC35F6, SLC35G1, SLC35G2, SLC35G6, SLC35H1, SLC36A1, SLC36A4, SLC37A1, SLC37A2, SLC37A3, SLC38A1, SLC38A10, SLC38A12, SLC38A2, SLC38A3, SLC38A4, SLC38A6, SLC38A8, SLC38A9, SLC39A1, SLC39A10,
SLC39A11, SLC39A12, SLC39A13, SLC39A14, SLC39A3, SLC39A4, SLC39A6, SLC39A7, SLC39A8, SLC39A9, SLC3A2, SLC41A1, SLC41A2, SLC41A3, SLC43A1, SLC43A2, SLC43A3, SLC44A1, SLC44A2, SLC44A3, SLC44A4, SLC45A1, SLC45A2, SLC45A3, SLC45A4,
SLC46A2, SLC46A3, SLC47A1, SLC47A2, SLC48A1, SLC49A3, SLC49A4, SLC4A1, SLC4A10, SLC4A11, SLC4A1AP, SLC4A2, SLC4A3, SLC4A4, SLC4A7, SLC4A8, SLC50A1, SLC51A, SLC52A2, SLC52A3, SLC5A1, SLC5A10, SLC5A3, SLC5A5, SLC5A7,
SLC60A1, SLC60A2, SLC61A1, SLC66A1, SLC66A1LP, SLC66A2, SLC66A3, SLC67A2, SLC68A1, SLC6A1, SLC6A13, SLC6A16, SLC6A17, SLC6A18, SLC6A19, SLC6A2, SLC6A20, SLC6A4, SLC6A5, SLC6A6, SLC6A7, SLC6A8, SLC6A9, SLC71A1, SLC75A1,
SLC7A1, SLC7A10, SLC7A11, SLC7A2, SLC7A4, SLC7A5, SLC7A6, SLC7A6OS, SLC7A7, SLC7A8, SLC7A9, SLC8A2, SLC8A3, SLC8B1, SLC9A1, SLC9A2, SLC9A5, SLC9A6, SLC9A7, SLC9A8, SLC9A9, SLC9B1, SLC9B2, SLC9D1, SLCO2B1,
SLCO3A1, SLCO4A1, SLCO4C1, SLCO5A1, SLCO6A1, SLF1, SLF2, SLFN11, SLFN12, SLFN12L, SLFN13, SLFN5, SLFNL1, SLIRP, SLIRP-OT1, SLIT1, SLIT2, SLIT3, SLITRK2, SLITRK3, SLITRK5, SLK, SLMAP, SLPI, SLTM,
SLU7, SLURP1, SLURP2, SLX4, SLX4IP, SLX9, SMAD1, SMAD2, SMAD3, SMAD4, SMAD5, SMAD6, SMAD7, SMAGP, SMAP1, SMAP2, SMARCA1, SMARCA2, SMARCA4, SMARCA5, SMARCAD1, SMARCAL1, SMARCB1, SMARCC1, SMARCC2,
SMARCD1, SMARCD2, SMARCD3, SMARCE1, SMC1A, SMC1B, SMC2, SMC3, SMC4, SMC5, SMCHD1, SMCO4, SMCR8, SMDT1, SMG5, SMG6, SMG7, SMG8, SMG9, SMIM1, SMIM10, SMIM10L1, SMIM10L2A, SMIM10L2B, SMIM12,
SMIM13, SMIM14, SMIM15, SMIM19, SMIM20, SMIM22, SMIM24, SMIM26, SMIM29, SMIM30, SMIM32, SMIM35, SMIM36, SMIM38, SMIM39, SMIM41, SMIM43, SMIM5, SMIM7, SMIM8, SMKR1, SMNDC1, SMO, SMOC2, SMOX,
SMPD1, SMPD2, SMPD3, SMPD4, SMS, SMTN, SMTNL2, SMU1, SMUG1, SMURF1, SMURF2, SMYD2, SMYD3, SMYD5, SNAI1, SNAI2, SNAI3, SNAP23, SNAP25, SNAP29, SNAP47, SNAPC1, SNAPC2, SNAPC3, SNAPC4,
SNAPC5, SNAPIN, SNCB, SNCG, SND1, SNED1, SNF8, SNIP1, SNN, SNPH, SNRK, SNRNP200, SNRNP35, SNRNP40, SNRNP48, SNRNP70, SNRPA, SNRPA1, SNRPB, SNRPB2, SNRPC, SNRPD1, SNRPD2, SNRPD3, SNRPE,
SNRPF, SNRPG, SNTA1, SNTB1, SNTB2, SNTG1, SNTG2, SNU13, SNUPN, SNURF, SNW1, SNX1, SNX10, SNX11, SNX12, SNX13, SNX14, SNX15, SNX17, SNX18, SNX19, SNX2, SNX21, SNX22, SNX24,
SNX25, SNX27, SNX29, SNX3, SNX30, SNX32, SNX33, SNX4, SNX5, SNX6, SNX7, SNX8, SNX9, SOAT1, SOAT2, SOBP, SOCS1, SOCS2, SOCS3, SOCS4, SOCS5, SOCS6, SOCS7, SOD1, SOD2,
SOHLH1, SOHLH2, SON, SORBS1, SORBS3, SORCS1, SORCS2, SORCS3, SORD, SORL1, SORT1, SOS1, SOS2, SOST, SOWAHA, SOWAHB, SOWAHC, SOWAHD, SOX1, SOX10, SOX11, SOX12, SOX13, SOX14, SOX15,
SOX17, SOX18, SOX2, SOX21, SOX30, SOX5, SOX6, SOX7, SOX8, SOX9, SP1, SP100, SP110, SP140L, SP2, SP3, SP4, SP5, SP6, SP7, SP8, SP9, SPA17, SPAAR, SPACA1,
SPACA5, SPACA6, SPACA9, SPACDR, SPAG1, SPAG16, SPAG17, SPAG4, SPAG5, SPAG6, SPAG7, SPAG8, SPAG9, SPARC, SPART, SPAST, SPATA1, SPATA13, SPATA16, SPATA17, SPATA18, SPATA2, SPATA20, SPATA22, SPATA24,
SPATA2L, SPATA3, SPATA32, SPATA33, SPATA4, SPATA6, SPATA6L, SPATA7, SPATC1, SPATS1, SPATS2, SPATS2L, SPC24, SPC25, SPCS1, SPCS2, SPCS3, SPDEF, SPDL1, SPDYC, SPECC1, SPECC1L, SPEF1, SPEF2, SPEG,
SPEM1, SPEM3, SPEN, SPESP1, SPG11, SPG21, SPG7, SPHK1, SPHK2, SPHKAP, SPIB, SPIC, SPICE1, SPIDR, SPIN1, SPIN2B, SPIN4, SPINDOC, SPINK2, SPINT1, SPINT2, SPIRE1, SPIRE2, SPMAP2L, SPMIP1,
SPMIP4, SPMIP5, SPMIP6, SPMIP9, SPN, SPNS1, SPNS2, SPNS3, SPO11, SPOCD1, SPOCK1, SPOCK2, SPON1, SPON2, SPOP, SPOPL, SPOUT1, SPP1, SPPL2A, SPPL2B, SPPL3, SPR, SPRED1, SPRED2, SPRED3

Transcription factor: HSF1 (heat shock transcription factor 1)
